neuron projection morphogenesis (GO:0048812)
Caenorhabditis elegans, WormEnrichr library GO Biological Process AutoRIF

Set type: genes linked to the term through PubMed papers that mention both

Genes (51):
- anc-1 (Calponin-homology (CH) domain-containing protein;KASH domain-containing protein;Nuclear anchorage protein 1)
- ced-10 (Ras-related protein ced-10)
- ceh-22 (Homeobox domain-containing protein;Homeobox protein ceh-22)
- cima-1 (Major facilitator superfamily (MFS) profile domain-containing protein)
- daf-16 (Forkhead box protein O)
- daf-18 (Phosphatidylinositol 3,4,5-trisphosphate 3-phosphatase and dual-specificity protein phosphatase daf-18)
- daf-2 (Insulin-like receptor subunit beta;Protein kinase domain-containing protein;receptor protein-tyrosine kinase)
- daf-6 (SSD domain-containing protein)
- dgn-1 (Dystroglycan 1)
- dig-1 (Mesocentin)
- dmd-3 (Doublesex- and mab-3-related transcription factor dmd-3)
- dsh-1 (DiSHevelled related)
- eat-4 (Major facilitator superfamily (MFS) profile domain-containing protein;putative vesicular glutamate transporter eat-4)
- egl-20 (Protein Wnt)
- erm-1 (Moesin/ezrin/radixin homolog 1)
- fmi-1 (Cadherin EGF LAG seven-pass G-type receptor fmi-1)
- fntb-1 (Protein farnesyltransferase subunit beta)
- hst-3.1 (Sulfotransferase domain-containing protein)
- hst-3.2 (Sulfotransferase domain-containing protein)
- let-502 (Rho-associated protein kinase let-502)
- lim-6 (LIM/homeobox protein lim-6)
- lin-14 (Protein lin-14)
- lin-17 (Frizzled-4)
- madd-2 (E3 ubiquitin-protein ligase TRIM9)
- mbr-1 (Mblk-1-related factor 1)
- mig-1 (Frizzled-4)
- mig-15 (Serine/threonine-protein kinase mig-15)
- mnp-1 (Matrix non-peptidase homolog 1)
- mom-5 (Protein mom-5)
- myo-3 (Myosin-3)
- pha-2 (Homeobox protein HEX homolog pha-2)
- pha-4 (Defective pharyngeal development protein 4)
- prkl-1 (LIM zinc-binding domain-containing protein)
- rhgf-1 (Guanine nucleotide exchange factor)
- sax-3 (Protein sax-3)
- slt-1 (Slit homolog 1 protein)
- spon-1 (Spondin-1)
- sqv-1 (UDP-glucuronate decarboxylase)
- tra-1 (Sex-determining transformer protein 1)
- unc-115 (Actin-binding lim zn-finger protein limatin involved in axon guidance)
- unc-116 (Kinesin heavy chain)
- unc-25 (Glutamate decarboxylase;Glutamate decarboxylase 1)
- unc-34 (VASP tetramerization domain-containing protein;VASP_tetra domain-containing protein;WH1 domain-containing protein)
- unc-40 (Netrin receptor unc-40)
- unc-5 (Netrin receptor unc-5)
- unc-6 (Netrin unc-6)
- unc-73 (CRAL-TRIO domain-containing protein;DH domain-containing protein;Rho guanine nucleotide exchange factor 26;Triple functional domain protein)
- vab-1 (Ephrin receptor 1)
- vang-1 (Vang-like protein)
- vglu-2 (Major facilitator superfamily (MFS) profile domain-containing protein)
- wve-1 (WH2 domain-containing protein;Wiskott-Aldrich syndrome protein family member)
